Organism: Homo sapiens
Source: miEAA, NPInter mature

microRNAs (3):
- hsa-miR-214-5p
- hsa-miR-338-3p
- hsa-miR-486-3p

microRNA set: RP11-363J20.1
